GO term: peptidyl-cysteine S-nitrosylase activity
Species: Sus scrofa
Database: Gene Ontology annotations
Description: Catalysis of the transfer of a nitric oxide (NO) group to a sulphur atom within a cysteine residue of a protein.
Identifier: GO:0035605
Synonyms: S-nitrosylase activity
Parent terms: is a transferase activity, transferring nitrogenous groups; is a catalytic activity, acting on a protein
Aspect: molecular function
Evidence codes: IEA electronic annotation; ISS sequence or structural similarity

Genes annotated directly (3):
- BLVRB (biliverdin reductase B): enables, IEA
- GAPDH (glyceraldehyde-3-phosphate dehydrogenase): enables, ISS; IEA
- GAPDHS (glyceraldehyde-3-phosphate dehydrogenase, spermatogenic): enables, IEA
